Organism: Homo sapiens
Source: Harmonizome dataset GeneRIF Biological Term Annotations
Set type: biological term
Association: gene-biological term associations from literature-supported statements describing functions of genes
Measurement: association by literature curation

Genes (14):
- AVP (arginine vasopressin)
- FURIN (furin, paired basic amino acid cleaving enzyme)
- NRG1 (neuregulin 1)
- COMT (catechol-O-methyltransferase)
- UTS2 (urotensin 2)
- ERBB3 (erb-b2 receptor tyrosine kinase 3)
- HAMP (hepcidin antimicrobial peptide)
- DIO3 (iodothyronine deiodinase 3)
- POMC (proopiomelanocortin)
- GUCA2A (guanylate cyclase activator 2A)
- UCN2 (urocortin 2)
- PCSK1 (proprotein convertase subtilisin/kexin type 1)
- NPPB (natriuretic peptide B)
- CHGA (chromogranin A)

Gene set: prohormone
